Organism: Homo sapiens
Source: Enrichr library ARCHS4 Kinases Coexp
Set type: genes whose expression correlates most with the named gene across public RNA-seq samples
Resource: http://amp.pharm.mssm.edu/archs4

Genes (299):
ABCC1, ABCD1, ABHD17A, ACADVL, ACIN1, ADGRE5, AKT1, AKT1S1, ANAPC2, ANXA11, ANXA6, AP5B1, AP5Z1, APH1A, ARAP1, ARHGAP4, ARHGDIA, ARHGEF11, ARHGEF18, ARHGEF2, ATP2A3, ATXN1L, ATXN2L, ATXN7L3, AXIN1,
B4GALT5, BAG6, BAX, BCL3, CAPN15, CAPNS1, CAPZB, CD4, CD68, CEBPB, CENPB, CHMP4B, CIC, CLASRP, CLCN7, CLPTM1, CRTC2, CSK, CSNK1G2, CSRNP1, CTDNEP1, CTDSP1, CTDSP2, CTSD, CTSZ,
CYBA, CYTH1, DCAF15, DENND4B, DHX38, DIAPH1, DLST, DNASE1L1, DNM2, DOT1L, DPP7, EFHD2, EHBP1L1, EHD1, ELL, EMILIN2, EML3, ENGASE, ERF, ERGIC1, ESRRA, FAM53B, FBRS, FBXW5, FCGRT,
FHOD1, FLII, FMNL1, FOSL2, FURIN, FZR1, GAA, GAK, GMIP, GNAI2, GNB2, GRAMD1A, GRINA, GRK2, GRK6, GRN, HCK, HDAC10, HELZ2, HLA-A, HLA-B, HLX, HNRNPUL2-BSCL2, ICAM1, IER3,
IL4R, ILRUN, IMPDH1, INF2, INPPL1, INTS1, IRAK1, ISY1-RAB43, KCNQ1, KDM2A, KDM5C, KDM6B, KHNYN, KIAA2013, KLF13, KLF16, LAMP1, LAPTM5, LASP1, LGALS9, LILRB2, LMF2, LRCH4, LRP10, MAFG,
MAFK, MAN2B1, MAP2K2, MAP2K3, MAP3K11, MAP3K3, MAP7D1, MCL1, MED15, MEF2D, METRNL, MGAT1, MGAT4B, MINK1, MKNK2, MLLT6, MOGS, MSC, MSN, MVP, MYH9, MYO18A, MYO1G, MYO9B, N4BP1,
NACC1, NADK, NBEAL2, NCOR2, NELFB, NFE2L1, NFKB1, NFKB2, NINJ1, NOP53, NOP9, NUCB1, OGDH, OGFR, OS9, OSCAR, P4HB, PACS1, PARP10, PBX2, PCNX3, PFKFB3, PHC2, PIEZO1, PIK3R5,
PILRA, PIM3, PKN1, PLAUR, PLEKHM2, PLEKHO1, PLEKHO2, PLXND1, PNPLA6, PPARD, PPIF, PPP1R12C, PPP1R18, PPP1R9B, PPP6R1, PPTC7, PRKACA, PRKCD, PRKCSH, PSAP, PTPN1, PTPN23, RAB1B, RAB35, RAB5C,
RAPGEF1, RARA, RELA, RELB, RELT, REXO1, RIPK1, RNF19B, RNPEPL1, RPS6KA1, RPS6KA4, RXRA, SART1, SBF1, SCAF1, SDF4, SEC16A, SEPTIN9, SF1, SH3BP1, SH3BP5L, SIRPA, SLC15A3, SLC4A2, SMARCD2,
SMCR8, SMG5, SNRNP70, SOCS3, SPHK1, SPI1, SRC, SRF, STAT6, STK40, STX11, STXBP2, SUN2, SUPT6H, SYMPK, SZRD1, TAOK2, TAP2, TBC1D2B, TBC1D9B, TCIRG1, TESK1, TFE3, TGFB1, TICAM1,
TLE5, TLN1, TMEM127, TMEM250, TMEM259, TNFAIP2, TNFRSF14, TNFRSF1A, TNFRSF1B, TNIP1, TOM1, TPCN1, TRAF1, TRAF7, TRAPPC10, TRIM25, TRIP10, TYK2, TYMP, TYROBP, U2AF2, UBALD2, UBE2Z, UNC93B1, UPF1,
USF2, USP19, VASP, VAV1, VPS37C, WDR1, WDR81, WDTC1, XAB2, YKT6, ZBTB7B, ZC3H12A, ZDHHC5, ZDHHC7, ZFAND3, ZMIZ2, ZNF316, ZNF592, ZNF598, ZNF710, ZNF787, ZNF865, ZSWIM8, ZYX

Set: MAPKAPK2 human kinase ARCHS4 coexpression
